Compound: VALSPODAR
Species: Homo sapiens
Database: Probes & Drugs

Targets (4):
- ABCB1 (ATP binding cassette subfamily B member 1): inhibitor; biochemical pActivity 5.89; cellular pActivity 6.46; drug target
- ABCC1 (ATP binding cassette subfamily C member 1 (ABCC1 blood group)): cellular pActivity 4.57
- ABCC2 (ATP binding cassette subfamily C member 2): cellular pActivity 4.54
- F10 (coagulation factor X): inhibitor
